microRNA set: positive regulation of neuroepithelial cell differentiation (GO:1902913)
Species: Mus musculus
Database: miEAA, GO Annotations indirect mature

microRNAs (2):
- mmu-miR-15a-5p
- mmu-miR-16-5p
